Cell type: Tuft cells, Large intestine
Species: Mus musculus
Database: singleCellBase
Papers: Single-cell transcriptomics of 20 Mouse organs creates a Tabula Muris
Tissue: Large intestine

Markers, PMID 30283141 (1):
- Dclk1 (doublecortin-like kinase 1)
